Organism: Homo sapiens
Source: Harmonizome dataset InterPro Predicted Protein Domain Annotations
Set type: protein domain
Association: protein-protein domain associations by sequence similarity to domain signatures
Measurement: association by computational motif search

Genes (12):
TRAF5 TRAF7 TRAF2 FBXO30 TRAF3 FBXO40 TRAF4 TRAF6 ZFTRAF1 RNF151 XAF1 PDZRN3

Gene list: Zinc finger, TRAF-type
Link: https://www.ebi.ac.uk/interpro/entry/IPR001293
